Organism: Homo sapiens
Source: Enrichr library Rummagene transcription factors
Set type: gene sets mined from supplementary tables of open-access papers
Resource: https://rummagene.com/

Genes (560):
ABCA8, ABCB1, ACTN2, ADORA3, ADRA1B, ADRB2, AFAP1L2, AGAP2, AGTR1, AKAIN1, ALDH1A2, ALKAL2, ANKRD24, ANKZF1, ANLN, ANXA3, AP5B1, APLN, APOD, ARHGEF25, ARL4C, ASPM, ATAT1, ATP23, AURKA,
AURKB, AXL, B4GALNT4, BAG3, BAMBI, BANK1, BCHE, BIRC5, BMP2, BMPER, BNC2, BRINP3, BUB1B, C1QTNF9, C1QTNF9B, CA14, CABP4, CACNA2D3, CACNG7, CALB1, CALB2, CBLN4, CBS, CCAR1, CCDC171,
CCL8, CCNB2, CD19, CD209, CD24, CD5L, CDC20, CDC45, CDCA5, CDCA7, CDCA8, CDH18, CDH7, CDK1, CDK4, CELF3, CELF5, CELSR3, CENPF, CENPV, CERS4, CES1, CES1P1, CHIT1, CHODL,
CHRDL1, CKS2, CLASRP, CLCF1, CLDN3, CMTM5, COG5, COL20A1, COL23A1, COL28A1, COL9A3, CPED1, CPLX3, CPNE6, CPT1B, CPT1C, CR2, CRABP1, CRH, CRISPLD1, CRYBB2, CSAD, CSRNP1, CTAG1A, CTAG1B,
CTDSP2, CTH, CTSB, CTSL, CTSV, CUX2, CXCL11, CXCL13, CXXC4, CYP21A1P, CYP21A2, CYP27B1, CYP2E1, DACH1, DBH, DCTN2, DEPDC1B, DIRAS1, DISC1, DKK1, DLGAP5, DLX5, DMC1, DNAJA4, DNAJB1,
DNAJC5G, DRGX, DTL, DTX3, E2F1, EBF3, ECEL1, ECRG4, EEF1AKMT3, EFCAB10, ELL2, ENDOD1, EPCAM, EPHA8, ERBB3, ERRFI1, ESPL1, ETFB, EXO1, EXOC4, EXTL1, EYA4, EZH2, F2RL1, F3,
F8A1, F8A2, F8A3, FAM162B, FAM20C, FAM50B, FANCI, FAXDC2, FBXO32, FCER2, FCRL1, FCRL2, FCRL3, FCRL5, FCRLA, FDX1, FERD3L, FGF1, FGF10, FGF19, FGFRL1, FHAD1, FIBIN, FMO3, FOSL1,
FOXC1, FOXM1, FPR1, FRMD6, FRMPD1, FST, FSTL5, FTL, FXYD7, FZD2, FZD5, GABRP, GALNTL6, GAPT, GAS7, GATA3, GATD3, GCNT2, GDAP1L1, GINS1, GLT8D2, GNA15, GNGT1, GPAT2, GPD1,
GPM6A, GPM6B, GPR61, GREB1, GRIN3A, GSTM1, GSTM5, GTSE1, GTSF1, GZMB, GZMH, HACL2, HAND1, HCRT, HEPH, HERC3, HFE, HJURP, HMGN5, HOXC10, HOXC4, HOXD10, HP, HPCAL1, HPR,
HRH1, HSD11B1, HTR3A, IFTAP, IGLON5, IGSF10, IL17RE, IL1RAP, IL1RN, IL24, IL6, INHBA, IQGAP3, IRF6, ISLR2, ITGA2, ITGB8, ITIH5, JPH3, KANK4, KCNK5, KCNT1, KIF11, KIF20A, KIF23,
KIF2C, KIFC1, KNL1, KRT7, KRT9, LAMA1, LAMA2, LAMB3, LAMC3, LATS2, LIF, LIMS1, LMCD1, LMO1, LMO3, LNX1, LRIG3, LRRN1, LUC7L2, LY6G5B, LY6H, LYVE1, MACROH2A2, MAD2L1, MAGEA1,
MAGEA10, MAGEA11, MAGEA12, MAGEA2, MAGEA2B, MAGEA3, MAGEA4, MAGEA6, MAGEA8, MAGEA9, MAGEA9B, MAGEC2, MAL2, MAN2C1, MARCHF3, MARCHF9, MARCKSL1, MARCO, MARK4, MBD6, MDM4, MEDAG, MET, METTL1, MGARP,
MGST1, MIPEP, MKI67, MMP1, MMRN1, MND1, MOXD1, MPZ, MS4A1, MUC15, MUC3A, MUC3B, MYBL2, MYL4, MYO5B, MYOM1, MYOT, NAMPT, NAP1L2, NCAN, NCAPH, NDN, NECTIN4, NELL1, NFIX,
NGB, NIBAN3, NKAIN4, NKX6-1, NKX6-2, NMNAT2, NMNAT3, NMRAL1, NNAT, NPAS4, NPM2, NPTX1, NR4A2, NRN1, NRXN3, NSD1, NUF2, NUSAP1, OLFM1, OLR1, OR2I1, ORC6, OS9, OTOF, P3H2,
P4HA3, P4HTM, PAPSS2, PBK, PCDHA10, PCDHA6, PCDHA8, PCDHGA9, PCDHGB7, PCOLCE2, PDE8B, PDZK1, PDZK1P1, PENK, PERP, PEX5L, PHLDA2, PHOX2B, PI16, PIMREG, PIP4K2C, PIWIL1, PIWIL2, PKMYT1, PLA2G2A,
PLA2G4A, PLAUR, PLCXD3, PLEKHD1, PLK1, PLK3, PLLP, PLP1, PLPP2, PLPPR3, PNMA3, PNOC, POLE2, POMC, POU4F2, PPM1J, PPP1R1C, PPP1R26, PPP1R3C, PRC1, PRDM8, PRKD1, PROS1, PROSER2, PRR19,
PRRG3, PRSS12, PTGS1, PTGS2, PTHLH, PTPMT1, PTPN20, PTTG1, PTTG2, PTTG3P, PTX3, PYY, PYY3, RAB34, RABEPK, RAD51AP1, RALYL, RANBP2, RBM14, RBM14-RBM4, RBM20, RCAN3, RDH10, RELN, RFX2,
RGN, RHBG, RIMKLB, RIMS4, RIPK2, RNF182, RNF212, RORC, RRAD, RSPO4, RTL1, RXRG, RYR1, S100A1, SBK1, SBSPON, SCARB1, SCG5, SDS, SERINC2, SERPINA3, SERPINB6, SFN, SFRP2, SH3GL3,
SHD, SHISA9, SIRPB1, SIRPG, SLC11A1, SLC12A8, SLC16A4, SLC17A5, SLC25A18, SLC30A3, SLC35F1, SLC44A3, SLC47A1, SLC47A2, SLCO1A2, SMIM24, SMIM5, SMN1, SMN2, SOAT1, SOD2, SOX10, SOX12, SOX17, SPATC1L,
SPC24, SPINK5, SPRYD3, ST3GAL4, ST6GALNAC2, STAR, STARD13, STEAP1, STEAP1B, STK36, STMN2, STUM, STX11, SULT1A1, SULT1A2, SULT1A3, SULT1A4, SYCE1, SYCP2L, SYNJ2, SYNPR, TAC1, TACC3, TAFA1, TARS3,
TCEAL3, TCEAL5, TCL1A, TCN2, TDRD12, TERT, TFAP2B, TFPI2, TGFB2, TGFBR3, TIMELESS, TIPE3, TLCD3B, TLX3, TM4SF4, TMC2, TMEM132D, TMEM179, TMEM233, TMSB15A, TNFSF8, TNNI3, TNNT1, TOP1MT, TOP2A,
TPD52L1, TPSAB1, TPSB2, TPX2, TRIM46, TRIM54, TRIP4, TROAP, TSACC, TSFM, TSPAN31, TTK, TTLL6, TTYH1, TUBA3C, TUBA3D, TUBB4A, TWIST1, UBE2C, UCN3, UHRF1, USP53, VIP, VMO1, VTN,
WLS, WNT11, WNT6, XCL1, XCL2, YJEFN3, ZC4H2, ZCCHC24, ZNF467, ZNF683

Gene set: PMC7176284-pcbi.1007753.s008.xlsx-2 MYCN-NA NBL Multimodal Genes-gene MYCN
Study: PMC7176284
